Organism: Macaca mulatta
Source: Gene Ontology annotations
Aspect: biological process
Evidence codes: IEA electronic annotation

Genes annotated directly (1):
- NUDT1 (nudix hydrolase 1): involved in, IEA

Further genes annotated to more specific terms (8):
- XDH (xanthine dehydrogenase)
- PNP
- ADA (adenosine deaminase)
- GDA (guanine deaminase)
- F7H566
- ADA2 (adenosine deaminase 2)
- ENPP4 (ectonucleotide pyrophosphatase/phosphodiesterase 4)
- MAPDA (N6-Methyl-AMP deaminase)

GO term: purine nucleoside catabolic process
The chemical reactions and pathways resulting in the breakdown of purine nucleoside, one of a family of organic molecules consisting of a purine base covalently bonded to a sugar ribose (a ribonucleoside) or deoxyribose (a deoxyribonucleoside).
Identifier: GO:0006152
Synonyms: purine nucleoside breakdown; purine nucleoside catabolism; purine nucleoside degradation
Parent terms: is a nucleoside catabolic process; is a purine nucleoside metabolic process; is a purine-containing compound catabolic process
Child terms with annotated genes: purine deoxyribonucleoside catabolic process (4); purine ribonucleoside catabolic process (7)
